Pathway: desmosterolosis pathway
Species: Rattus norvegicus
Database: Rat Genome Database Pathway Ontology annotations
Description: A rare autosomal recessive disorder likely resulting from alteration in cholesterol metabolism. Desmosterol, a precursor of cholesterol, is present in elevated amounts.
Identifier: PW:0002106
Synonyms: desmosterolosis disease pathway
Parent terms: is a inborn error of lipid metabolism pathway
Evidence codes: ISO sequence orthology

Genes annotated directly: ISO from SMPDB (22):
- Hmgcr (3-hydroxy-3-methylglutaryl-CoA reductase)
- Hmgcs1 (3-hydroxy-3-methylglutaryl-CoA synthase 1)
- Soat1 (sterol O-acyltransferase 1)
- Mvd (mevalonate diphosphate decarboxylase)
- Mvk (mevalonate kinase)
- Dhcr24 (24-dehydrocholesterol reductase)
- Fdft1 (farnesyl diphosphate farnesyl transferase 1)
- Nsdhl (NAD(P) dependent 3-beta-hydroxysteroid dehydrogenase NSDHL)
- Ebp (EBP, cholestenol delta-isomerase)
- Sqle (squalene epoxidase)
- Tm7sf2 (transmembrane 7 superfamily member 2)
- Sc5d (sterol-C5-desaturase)
- Msmo1 (methylsterol monooxygenase 1)
- Cyp51 (cytochrome P450, family 51)
- Hsd17b7 (hydroxysteroid (17-beta) dehydrogenase 7)
- Pmvk (phosphomevalonate kinase)
- Fdps (farnesyl diphosphate synthase)
- Ggps1 (geranylgeranyl diphosphate synthase 1)
- Acat2 (acetyl-CoA acetyltransferase 2)
- Idi1 (isopentenyl-diphosphate delta isomerase 1)
- Lss (lanosterol synthase)
- Lipa (lipase A, lysosomal acid type)
